# MG(0:0/20:5(5Z,8Z,11Z,14Z,17Z)/0:0)

Organism: Homo sapiens
Source: Harmonizome dataset HMDB Metabolites of Enzymes
Set type: metabolite
Association: protein-metabolite associations by manual literature curation
Measurement: association by literature curation

Genes (8):
- MOGAT3 (monoacylglycerol O-acyltransferase 3)
- MGLL (monoglyceride lipase)
- MOGAT2 (monoacylglycerol O-acyltransferase 2)
- MOGAT1 (monoacylglycerol O-acyltransferase 1)
- ACP6 (acid phosphatase 6, lysophosphatidic)
- AGK (acylglycerol kinase)
- LIPE (lipase E, hormone sensitive type)
- ENPP6 (ectonucleotide pyrophosphatase/phosphodiesterase 6)

Link: http://www.hmdb.ca/metabolites/HMDB11550
